Transcription factor: ZNF529 (zinc finger protein 529)
Species: Homo sapiens
Database: ChEA3 tissue library, cervix
Content: genes co-expressed with the factor in samples of this tissue

Co-expressed genes (299):
BCLAF3, HYCC2, HAPSTR1, RP11-33B1.1, CTD-2311M21.2, ZNF19, NSUN6, GPATCH2L, LRIG2, PDXDC2P, USP3, INO80D, ZNF765, ZNF383, GUSBP2, PARGP1, GTF2IP7, BMS1P4, MAP3K1, SUGT1, NAIP, ZNF564, FRRS1L, SCAND2P, TIMM23B,
BMS1P1, RASGRP1, BAZ2B, NTRK3, ZC3H10, DIPK2B, GTF2H2, POLR1HASP, CCDC32, ZNF417, WNT2B, RP11-345P4.6, SMIM8, GTF2IP20, ZC3H6, GAN, CHST6, UBE2Q2P2, TMEM231, ZC3H12B, MCPH1, TIAM2, ZNF493, ZNF675, LCOR,
CROCCP3, SLC71A3P, ANKRD20A3P, ZNF785, SERHL2, HMBOX1, ZNF280D, ADCY2, BMS1P22, RP11-726G1.1, C2orf92, HSD17B2, RP11-504P24.3, RP11-226E21.4, KIF27, ACOT11, ZNF518A, TAOK1, CATIP, AC156455.2, METTL15, NBPF11, DUXAP9, TPTE2P2, RSRP1,
PAPLN, HLA-L, TTN, OVOS2P, GSTM2, RP11-1023L17.1, RP11-646I6.3, DMXL2, RP11-497H16.7, FAM161B, LRRC37B, USP49, FGGY, BMS1P2, DET1, ZNF470, MPEG1, PA2G4P4, ZNF774, LRRC37BP1, NOTCH2NLA, RP11-252A24.2, RP11-496H1.1, FRG1HP, CASP8AP2,
VMA12, ATP6AP1L, ZNF154, LASP1NB, CATSPERB, ZNF839, ZNF345, CFAP92, C17orf75, EPC1, MACROD2, MDM2, RNF103, CCDC171, CFAP70, ANKRD36B, BEAN1, OGFRL1, RP11-159D12.5, RBM5, FAM153B, SMIM26, RP11-124L9.6, DNAJC27, CCDC150P1,
LCORL, COQ10A, RP11-43F13.1, RP11-458D21.5, XKR5, MAGI2, LAT, DMAC2L, HNRNPA1P68, BP-21264C1.1, PTEN, PKD2L2, SDHAP1, SPOPL, HERC2P4, RP5-1021I20.4, FAR2P2, YIPF4, AC097374.2, KCNJ13, ZNF385C, ANKRD18DP, PIGL, GTF2IP12, TRAC,
AP4B1, DNAJB13, ZBTB32, RRN3P1, SPDYE5, MAL, RALGPS1, SRGAP3, ASRGL1, RP3-472M2.2, ZNF273, DUSP19, BP-2189O9.2, CTD-2554C21.2, LINC01347, WHAMMP3, TMEM191C, ZNF788P, IFT38, RP11-52B19.10, PEX1, ADIPOQ, BPHL, FSD2, AC025335.1,
ADRA1A, RP11-568K15.1, TMF1, ZNF611, CR1, SENP8, RHEX, BX004987.1, FAM231D, CACNB4, RP3-449O17.1, LINC00680, SHISAL2A, GARNL3, MMAA, AKTIP, MED28, TZMP1, PFN1P2, ULK4, ARSD, RP1-283E3.4, SMIM31, LRP2BP, TEX9,
TPRG1, GLB1L3, ALG10, RPL23AP64, ARAP2, ADAT1, DGCR5, CTC-527H23.1, LEF1, SLC25A51, SETD4, ZNF766, ZNF969P, CH17-472G23.2, IGFL4, NCKAP1L, ACYP2, WRN, MYO9A, SLC25A34, RP11-572F4.1, PDZK1, NMNAT1, CCDC180, AGAP5,
TPTE2P6, CIBAR1, SLC22A25, NFAT5, RPL23AP52, RP11-419C5.2, AGAP4, MLYCD, LRRC74BNL, FAM47E, DISC1, C3orf86P, IRAK3, ZNF605, TPST2, EML6, GOLGA2P11, CSPG4P12, INPP5B, TMEM161B, UBE2L2, ARK2N, AP000925.2, GPN2, SLC38A6,
ZNF761, UBE2Q2P1, SLC47A1, SPDYE1, NICN1, MRPS31P5, GALR1, NBPF1, TPTEP1, SASH3, PGGT1B, F2RL3, CFAP44, SBF2, KLHL42, FER1L5, LINC00674, HNRNPA1P76, TULP4, CECR7, ZNF780A, PPP2R2D, NDP, FDPSP3, RP11-697N18.3,
GRIP2, ZNF573, TTC6, ZNF33A, SEPTIN7P6, GK5, C10orf143, DCDC1, SUGT1P3, LRRC37A17P, RP11-701H24.9, PIK3R6, TMEM260, ANKRD18CP, EIF4ENIF1, KRT18P57, KLRA1P, GFOD3P, CHMP4A, ULK4P1, NBPF15, ERVK3-1, ZNF169, CSNK1A1P1
